developmental and epileptic encephalopathy 102
Homo sapiens, Rat Genome Database disease ontology annotations

A developmental and epileptic encephalopathy characterized by global developmental delay and severe to profoundly impaired intellectual development with inability to walk or speak that has material basis in homozygous or compound heterozygous mutations in the SLC38A3 gene on chromosome 3p21.

Identifier: DOID:0070388
Synonyms: DEE102; early infantile epileptic encephalopathy 102
Parent terms: is a autosomal recessive disease; is a developmental and epileptic encephalopathy
Evidence codes: IAGP association of genotype and phenotype

Genes annotated directly (1):
- SLC38A3 (solute carrier family 38 member 3): IAGP from ClinVar; IAGP from OMIM; IAGP from ClinVar PMID:25741868
